Rachycentron canadum: curated Gene Ontology annotations
Source: UniProt-GOA
Evidence codes: IMP mutant phenotype; ISS sequence or structural similarity

unsaturated fatty acid biosynthetic process (biological process, GO:0006636)
- fadsd6 (acyl-CoA (8-3)-desaturase): involved in, IMP (has input fatty acid 20:3; has output icosatetraenoic acid; has input (11Z,14Z)-icosadienoic acid; has output all-cis-icosa-8,11,14-trienoic acid) PMID:21571087

plasma membrane (cellular component, GO:0005886)
- A9QUS4 (Beta-actin): located in, ISS
